peptide hormone processing
Macaca mulatta, Gene Ontology annotations

The generation of a mature peptide hormone by posttranslational processing of a prohormone.

Identifier: GO:0016486
Parent terms: is a hormone metabolic process; is a signaling receptor ligand precursor processing
Child terms with annotated genes: angiotensin maturation (10); insulin processing (5); enkephalin processing (1); endothelin maturation (1); epidermal growth factor receptor ligand maturation (2)
Aspect: biological process
Evidence codes: IBA biological aspect of ancestor; IEA electronic annotation

Genes annotated directly (3):
- FURIN (furin, paired basic amino acid cleaving enzyme): involved in, IBA; IEA
- PCSK4 (proprotein convertase subtilisin/kexin type 4): involved in, IBA
- PCSK1N (proprotein convertase subtilisin/kexin type 1 inhibitor): involved in, IBA; IEA

Genes annotated directly: involved in, IEA; IBA (5):
ECE1, PCSK1, PCSK2, PCSK5, SNRPA1

Genes annotated directly: involved in, IEA (4):
PCSK6, CORIN, ECE2, LOC702851

Further genes annotated to more specific terms (15):
MEP1A ACE PRCP ANPEP REN ATP6AP2 ACE2 YIPF5 ADAM10 ENPEP P4HB SLC30A8 PREP CPA3 MME
